Organism: Drosophila melanogaster
Source: FlyBase phenotype annotations (phenotypic class, or the anatomical structure affected)

Genes whose perturbation gives this phenotype (2):
- sca (scabrous): sca<dc>
- tsh (teashirt): tsh<md621> PMID:10842058

Phenotype: metathoracic coxal trichoid sensillum
Any trichoid sensillum (FBbt:00005184) that is part of some metathoracic coxa (FBbt:00004708).
Identifier: FBbt:00004422
Synonyms: metathoracic coxal sensillum trichodeum
Parent terms: is a metathoracic leg sensillum; is a trichoid sensillum; part of metathoracic coxa
